GeneRIF Biological Term Annotations
Organism: Homo sapiens
Source: Harmonizome
Statements describing functions of genes distilled from biomedical publications

## officers
Genes: CRP, IL6, PER3

## ofor
Genes: GLI1, STIL

## cancerretina
Genes: GNAZ, SFRP2, WNT5A

## like1
Genes: CHI3L1, LCN2, RASAL1, RHEB, RHEBL1, SPP1

## lossrelated
Genes: APOBR, DRD4, SH2B1

## lossofheterozygosity
Genes: CUX1, WRN

## transporter6
Genes: SLC30A4, SLC30A6

## cellscomparison
Genes: CYP1A1, CYP3A4

## productionclearance
Genes: APP, MIR128-1, MIR128-2

## protein7
Genes: BGLAP, BMP7, GREM1, IGFBP7, SPP1

## apoptosisanoikis
Genes: CXCL1, PTK2, SRC

## transcription6
Genes: BCL2L1, MIR361, STAT6

## earlysorting
Genes: AAK1, EGFR, RHOJ, SNX3

## cancerpredisposing
Genes: BRCA2, CHEK2, TP53

## apparatusindependent
Genes: BICD1, CD59

## cellsecreted
Genes: AGO2, BCL2L1, CXCL8, CXCR2, PDGFA, VEGFA

## canceris
Genes: AKT1, TERT

## subunitlike
Genes: RGS6, STMN2

## tumorbearing
Genes: IL4R, IRF8, SERPINA4, TP53

## ivs51g
Genes: EDAR, LDLR

## tumorigenecity
Genes: CDT1, TLCD3A, KLF4, CCN3

## obesityoverweight
Genes: ADRB2, LEPR, MYT1L, PPARG

## colorectaladenocarcinomas
Genes: POLH, POLK

## musculature
Genes: FRG1, GJA1, KIT, MMP9, MPZL1

## deathdomain
Genes: BCL2L11, FAS, TNFRSF25, TNFSF15

## macrophagesmicroglial
Genes: AIF1, COL18A1, CCN2, MMP1

## tumorogenic
Genes: CTSL, ERBB2, MIR10A

## factorbeta1alk1
Genes: CD40, TGFB1

## transportutilization
Genes: HAMP, TMPRSS6

## profuse
Genes: APC, CEBPD

